Organism: Rattus norvegicus
Source: Gene Ontology annotations
Aspect: biological process
Evidence codes: ISO sequence orthology

Genes annotated directly (1):
- Mir21 (microRNA 21): involved in, ISO

GO term: negative regulation of hydrogen sulfide biosynthetic process
Any process that stops, prevents or reduces the frequency, rate or extent of hydrogen sulfide biosynthetic process.
Identifier: GO:1904827
Synonyms: down regulation of hydrogen sulfide anabolism; down regulation of hydrogen sulfide biosynthesis; down regulation of hydrogen sulfide biosynthetic process; down regulation of hydrogen sulfide formation; down regulation of hydrogen sulfide synthesis; down regulation of hydrogen sulphide biosynthesis
Parent terms: is a negative regulation of biosynthetic process; is a regulation of hydrogen sulfide biosynthetic process
Regulates: negatively regulates hydrogen sulfide biosynthetic process
